Organism: Homo sapiens
Source: DSigDB
Evidence: approved drug, ChEMBL activity

Targets (2):
- EHMT2 (euchromatic histone lysine methyltransferase 2): Potency 19952.6 nM
- HIF1A (hypoxia inducible factor 1 subunit alpha): Potency 1584.9 nM

Compound: D-cycloserine
